# O-acyl-L-carnitine transmembrane transport

Organism: Drosophila melanogaster
Source: Gene Ontology annotations
Aspect: biological process
Evidence codes: IEA electronic annotation

The process in which O-acyl-L-carnitine is transported across a membrane.

Genes annotated directly (2):
- colt (congested-like trachea): involved in, IEA
- MME1 (Mitochondrial Magnesium Exporter 1): involved in, IEA

Identifier: GO:1902616
Synonyms: O-acylcarnitine transmembrane transport
Parent terms: is a quaternary ammonium group transport; is a transmembrane transport
